# NCIH1666 LUNG TenPx16

Organism: Homo sapiens
Source: Enrichr library CCLE Proteomics 2020
Set type: proteins with high abundance in a cell line or tissue by mass spectrometry
Resource: https://portals.broadinstitute.org/ccle

Genes (726):
EMB, NOC2L, PUM3, FBXO28, NDUFB3, NIFK, PDCD7, YJU2B, KDM5D, CLMP, HNRNPU, MAP3K9, ARHGEF3, CELSR2, PDCD11, ZNF251, INO80, CSTF3, CRCP, MORC2, MRPS27, NOL6, LRPPRC, NR1H2, MRPL1,
TENT4B, TBL3, RBIS, MGAM, ZNF800, ZFC3H1, POLG2, C1D, POLR3B, PCID2, CTNNBL1, ZNF106, CCDC137, MPZL1, TERF2, TTC13, SLC35B4, H1-4, ARHGEF11, NOP53, MCRS1, TMEM242, MRPL2, CEBPD, ZFP91,
GZF1, HMGXB3, ZNF623, SENP3, DNTTIP2, WDR12, WDFY2, SPOUT1, CHD4, SOX15, PES1, WTAP, ZNF335, SMARCD2, HMGN1, TRMT6, GIMAP2, PLA2G12B, PPAN, EBNA1BP2, CCNC, POLR1E, H2BC11, ZBTB41, POLR3E,
EXOSC7, CROT, KCNH1, DDX27, FASTKD2, COX18, GTF3C3, DDX21, LIN9, FBXL6, CCDC59, CRNKL1, MGA, ZNF526, TYSND1, MRPL18, GNA15, CDK9, PTGS1, PIGK, SLITRK6, PTPN22, INTS10, RFX1, NFIL3,
MDN1, PIGO, TRPC1, ADAMTS3, CCBE1, TERF2IP, SMC1B, RSL24D1, INTS11, RCL1, ZBTB7B, NUP205, PHRF1, PSMB2, BRI3BP, NOLC1, PCGF5, BOP1, ZMYND11, DCAF13, CLOCK, MRPL37, ZNF213, BMAL1, MARCHF7,
MTERF4, NOP9, PEX26, SHPRH, H4C1, TLR2, CD109, NDUFB6, AMBRA1, RAPGEF3, ETFDH, CARS2, RRP36, NDUFA13, FHAD1, TRMT1L, TINF2, AHDC1, S100A16, USP20, ZBTB21, ZBTB3, S100A2, CHD8, TRIM41,
MT-ND4, SLC19A1, TAF6, CHD5, GPS1, OSBPL6, PAXBP1, RRP8, NDUFAF4, DSG3, APTX, H2BC14, NTHL1, NSD1, SKIL, IMP3, C2CD2, TADA1, POP4, MARS2, SNIP1, HBEGF, FIRRM, SCNN1B, APOOL,
POP1, VIRMA, CLCA4, ZNF593, ATP5MC2, ACSL3, SLC25A5, ARHGEF39, SF3B3, LIG3, PHLDA3, ZNF771, HYAL2, NOC3L, KIZ, POLR2A, GRTP1, SMU1, HGFAC, POM121C, PRG2, MRPL15, H1-5, RBM19, DDX52,
AURKAIP1, KMT5B, CCNT1, MT-ND3, TMEM161A, DDX49, PGAP2, NSA2, DDX56, RARA, GTF2H4, ERCC2, VAPA, METTL17, UNC93B1, URB1, TRAF7, TNFRSF10A, ASH1L, ATF1, SMC5, ESRRA, THRAP3, NKRF, UTP23,
C1orf21, JUNB, ANGPTL3, ABCG1, GADD45GIP1, MRPL9, ATP12A, POP5, RRP12, RBM28, ABCA12, HEATR1, ILF3, NUDT19, SLC22A5, MRM2, MRPL3, DLL1, CRAMP1, FSAF1, COQ8A, ZNF518A, ATAD1, BSG, MTG1,
VDR, SFXN4, MRPS5, GTF2H2, PSG3, EMG1, RAP2A, TMEM68, MAOA, TERF1, EVC2, NAPSA, SCD, NPM1, ZNF250, TFAP4, CDK19, ATP1A3, RBBP5, CYC1, NDUFAF6, UTP11, TARS2, DCAF12, SCAF8,
MRPL45, CSNK1E, PNO1, NFIA, MRPS14, ERCC3, USP7, ESF1, PAPOLG, MRPS15, MTDH, MRPS33, RARG, TMX4, SNRPB2, MED12, RPP40, BAK1, KIAA0040, NDUFA9, SLC38A1, SDAD1, ARMC1, ABT1, SLC25A36,
VARS2, SLC26A6, MSANTD2, CD36, CWC22, USP36, MTIF2, SMC6, FASTKD4, SLC52A2, NELFA, TMX2, POLR1G, BMS1, IARS2, CCNH, SKI, ESCO1, THAP4, PRICKLE3, GNL2, FAT2, PCNT, ZNF746, GEMIN5,
FBL, CEBPZ, NGDN, CSNK2A1, DDX42, TRIP12, MRPL19, ACTN3, DAP3, SAA2, POLR1B, CD14, TRPM6, B9D1, FHOD3, TBC1D12, CHTOP, PAXIP1, WAPL, GTF2H1, NAT10, TOMM40L, CLCA2, ENOX1, GTF2H3,
DCAF1, FCF1, PARN, UTP6, SNX27, ZNF281, ATP1A1, TCOF1, SLCO2A1, MRPS2, CRISPLD2, NDUFS7, ZDHHC6, PCDHGA10, MUC21, NDUFB7, DDX39A, AFG3L2, COMTD1, SLC16A3, ZNF568, NOP56, DHX9, FZD4, LENG8,
SQOR, INTS3, ADGRE2, ZNF275, KRR1, LEMD3, ITGA1, PITPNM2, TRIM35, DCAF12L1, ZNF430, ADAM15, MRPL20, PLXNA2, GNAI1, MRPL32, ZCCHC2, NOP14, SRBD1, ATP1B3, INTS1, MRPL27, THOC1, ZSCAN26, SIMC1,
UHRF2, ZSCAN29, NSUN5, NDUFA12, TIMM21, CTU1, ISG20L2, PRPF3, CISD3, HOXA10, PRPF6, RXRG, DDX55, UTP25, SCAF1, USP33, TYW1, GRAMD1C, SLC27A4, TMEM70, SLC38A2, MYO3B, SLC16A7, HK3, NEU3,
UBR5, DHX33, VSTM2L, IMP4, MRPL28, MYBBP1A, TMEM129, GNL3, NDUFA10, ZNF587, NOL11, RHOT2, MRPL44, CHD7, SLC25A4, NOL8, DDX51, RMP64, BYSL, SLC26A2, EXOSC3, NELFCD, PRKDC, PRMT1, AGPAT5,
INTS2, MTFR1, CCDC86, ANKRD10, POLR3C, MRPL51, USP34, LMTK3, GNA13, NOP16, MRPS30, NDUFC2, MTFMT, TRMT61A, DDX31, SNRPE, EMD, CNIH4, FBXO46, UTP20, UTP4, TASP1, COA7, NOM1, ABCB5,
TMEM38B, XRN2, KNOP1, POLR2B, HK1, THOC5, TP63, ORC3, ATP1A4, FUS, NECTIN1, MTREX, MRPL16, DDB2, MRPL33, WDR46, PDS5A, ZFP62, UTP18, SNRPD1, INTS4, MRPL57, PINX1, ZBTB11, MGST2,
GTPBP10, STAG2, RPF1, ANGPTL4, TAF1B, POLR3F, TOE1, UTP15, HS6ST2, SLC33A2, CTR9, MBD4, PER1, CDK7, EFNB1, NDUFAF5, ERCC6, MRPL58, CLN6, TEX10, MYO19, WDR75, LARP7, C15orf61, RPL7L1,
THOC2, ZNF770, AAAS, JRKL, EP400P1, TIMM29, NUCLEOLIN, BEND3, PRPF40B, PTPRD, OSBPL5, PXYLP1, RBCK1, RBM34, SLC5A6, INTS12, CD81, TRIQK, RSL1D1, C2orf69, CLK4, HERC3, NCBP1, RDH16, H2AC21,
LAS1L, WDR36, USP3, CEBPB, RXRB, BMAL2, FBLL1, CSNK1D, POMT2, SUPT16H, ZCCHC4, DIMT1, GTF3C4, PAK1IP1, PEX11B, ZNF408, NSMCE1, DHX15, GEMIN4, NOP2, RBM27, NDUFS2, TFB1M, DGKD, BRIX1,
JARID2, AQP3, CSPP1, PTGES, TTF1, JAK3, TIMM23, AQR, PRXL2A, ZFYVE9, ZNF689, NOL7, MRPL35, DDX28, SLC6A8, PWP2, FTSJ3, WDR3, INTS9, NXF1, HBG2, RAB31, RHBDF2, CCDC47, TMEM192,
ZNF594, SMARCAD1, ADARB1, SLX9, DDX54, TIGD2, FARP2, URB2, XAB2, INTS6, NELFB, CMSS1, ASB3, INTS7, MEPCE, RRS1, CDK8, CLK2, NLE1, ATG4D, NDUFA6, RRP7A, NOL10, MRPL22, DKC1,
FKBP5, MRPL47, MRPS17, RPF2, RHBDD1, PSEN2, CNTNAP3B, SLC1A5, GTF3C1, MRPS21, PTPN2, ZNF692, DHX37, THBD, MORC3, ZNF724, THRA, TMCO6, SEC11C, NOP58, DDX10, SCAP, WDR43, CTSC, SLC25A32,
POLRMT, CCT7, MRPL21, UTP3, MRPL4, SLC46A3, ENTPD2, SLC7A8, WDR87, NOTCH1, MPHOSPH10, GPATCH4, LY6D, RRP1, PRPF8, SSRP1, LLPH, DDX20, MMS22L, SPTLC3, MYO1B, SBSN, CHLSN, LYAR, POLR3A,
ZNF385A, C18ORF21, SUGP2, PTDSS1, ADIPOR1, TMEM39B, SURF6, SACK1A, MCMBP, MRRF, RPS19BP1, GAR1, MAIP1, POLR1A, COX16, FNBP4, GJB3, GM2A, CSNK1G1, UTP14A, NOC4L, MRTO4, CLN8, EXOSC10, ATP5PB,
TONSL, PSMG3, ZNF600, CHCHD1, CANX, ROBO1, DMTF1, RALGAPB, CRYBG1, INTS5, NPM3, GTPBP4, ABCA10, ZNHIT6, NKD2, ILF2, SRCAP, SMCHD1, TOP1, SNAPC3, HADHB, MRPS18A, MED31, CYP4X1, TAF6L,
SMOC1
